Carcinoma
Homo sapiens, miEAA, MNDR precursor

microRNAs (473):
hsa-let-7a-1, hsa-let-7a-2, hsa-let-7a-3, hsa-let-7b, hsa-let-7c, hsa-let-7d, hsa-let-7e, hsa-let-7f-1, hsa-let-7f-2, hsa-let-7g, hsa-let-7i, hsa-mir-1-1, hsa-mir-1-2, hsa-mir-100, hsa-mir-101-1, hsa-mir-101-2, hsa-mir-103a-1, hsa-mir-103a-2, hsa-mir-103b-1, hsa-mir-103b-2, hsa-mir-105-1, hsa-mir-105-2, hsa-mir-106a, hsa-mir-106b, hsa-mir-10a,
hsa-mir-10b, hsa-mir-1179, hsa-mir-1180, hsa-mir-1181, hsa-mir-1183, hsa-mir-1184-1, hsa-mir-1202, hsa-mir-1207, hsa-mir-122, hsa-mir-1224, hsa-mir-1227, hsa-mir-1228, hsa-mir-1229, hsa-mir-1231, hsa-mir-1233-1, hsa-mir-1233-2, hsa-mir-1234, hsa-mir-1236, hsa-mir-124-1, hsa-mir-124-2, hsa-mir-124-3, hsa-mir-1245a, hsa-mir-1245b, hsa-mir-1246, hsa-mir-1247,
hsa-mir-1249, hsa-mir-1256, hsa-mir-1258, hsa-mir-125a, hsa-mir-125b-1, hsa-mir-125b-2, hsa-mir-126, hsa-mir-1260a, hsa-mir-1266, hsa-mir-127, hsa-mir-1271, hsa-mir-1273c, hsa-mir-1275, hsa-mir-128-1, hsa-mir-128-2, hsa-mir-1285-1, hsa-mir-1285-2, hsa-mir-1286, hsa-mir-1287, hsa-mir-129-1, hsa-mir-129-2, hsa-mir-1290, hsa-mir-1293, hsa-mir-1296, hsa-mir-1297,
hsa-mir-1299, hsa-mir-1301, hsa-mir-1302-1, hsa-mir-1302-2, hsa-mir-1302-3, hsa-mir-1302-4, hsa-mir-1302-5, hsa-mir-1302-6, hsa-mir-1302-7, hsa-mir-1302-8, hsa-mir-1303, hsa-mir-1305, hsa-mir-130a, hsa-mir-130b, hsa-mir-132, hsa-mir-1322, hsa-mir-1323, hsa-mir-133a-1, hsa-mir-133a-2, hsa-mir-134, hsa-mir-135a-1, hsa-mir-135a-2, hsa-mir-135b, hsa-mir-136, hsa-mir-138-1,
hsa-mir-138-2, hsa-mir-139, hsa-mir-140, hsa-mir-141, hsa-mir-142, hsa-mir-143, hsa-mir-144, hsa-mir-145, hsa-mir-1469, hsa-mir-146a, hsa-mir-146b, hsa-mir-1471, hsa-mir-148a, hsa-mir-148b, hsa-mir-149, hsa-mir-150, hsa-mir-151a, hsa-mir-151b, hsa-mir-152, hsa-mir-153-1, hsa-mir-153-2, hsa-mir-154, hsa-mir-155, hsa-mir-15a, hsa-mir-15b,
hsa-mir-16-1, hsa-mir-16-2, hsa-mir-17, hsa-mir-181a-1, hsa-mir-181a-2, hsa-mir-181b-1, hsa-mir-181b-2, hsa-mir-181c, hsa-mir-181d, hsa-mir-182, hsa-mir-1827, hsa-mir-183, hsa-mir-184, hsa-mir-185, hsa-mir-186, hsa-mir-187, hsa-mir-188, hsa-mir-18a, hsa-mir-18b, hsa-mir-1909, hsa-mir-190a, hsa-mir-190b, hsa-mir-191, hsa-mir-1915, hsa-mir-192,
hsa-mir-193a, hsa-mir-193b, hsa-mir-194-1, hsa-mir-194-2, hsa-mir-195, hsa-mir-196a-1, hsa-mir-196a-2, hsa-mir-196b, hsa-mir-197, hsa-mir-1972-1, hsa-mir-199a-1, hsa-mir-199a-2, hsa-mir-199b, hsa-mir-19a, hsa-mir-19b-1, hsa-mir-19b-2, hsa-mir-200a, hsa-mir-200b, hsa-mir-200c, hsa-mir-202, hsa-mir-203a, hsa-mir-204, hsa-mir-205, hsa-mir-208a, hsa-mir-208b,
hsa-mir-20a, hsa-mir-20b, hsa-mir-21, hsa-mir-210, hsa-mir-211, hsa-mir-2110, hsa-mir-212, hsa-mir-214, hsa-mir-215, hsa-mir-216a, hsa-mir-216b, hsa-mir-218-1, hsa-mir-218-2, hsa-mir-22, hsa-mir-221, hsa-mir-222, hsa-mir-223, hsa-mir-224, hsa-mir-2355, hsa-mir-23a, hsa-mir-23b, hsa-mir-24-1, hsa-mir-24-2, hsa-mir-25, hsa-mir-26a-1,
hsa-mir-26a-2, hsa-mir-26b, hsa-mir-27a, hsa-mir-27b, hsa-mir-28, hsa-mir-2861, hsa-mir-296, hsa-mir-299, hsa-mir-29a, hsa-mir-29b-1, hsa-mir-29b-2, hsa-mir-29c, hsa-mir-301a, hsa-mir-301b, hsa-mir-302a, hsa-mir-302b, hsa-mir-302c, hsa-mir-302d, hsa-mir-302e, hsa-mir-302f, hsa-mir-30a, hsa-mir-30b, hsa-mir-30c-1, hsa-mir-30c-2, hsa-mir-30d,
hsa-mir-30e, hsa-mir-31, hsa-mir-3130-1, hsa-mir-3130-2, hsa-mir-3151, hsa-mir-3179-1, hsa-mir-3179-2, hsa-mir-3179-3, hsa-mir-3186, hsa-mir-3196, hsa-mir-32, hsa-mir-320b-1, hsa-mir-320b-2, hsa-mir-320c-1, hsa-mir-320c-2, hsa-mir-320d-1, hsa-mir-320d-2, hsa-mir-320e, hsa-mir-323a, hsa-mir-323b, hsa-mir-324, hsa-mir-328, hsa-mir-329-1, hsa-mir-329-2, hsa-mir-330,
hsa-mir-331, hsa-mir-335, hsa-mir-337, hsa-mir-338, hsa-mir-339, hsa-mir-33a, hsa-mir-33b, hsa-mir-340, hsa-mir-342, hsa-mir-345, hsa-mir-34a, hsa-mir-34b, hsa-mir-34c, hsa-mir-361, hsa-mir-362, hsa-mir-363, hsa-mir-365a, hsa-mir-365b, hsa-mir-367, hsa-mir-369, hsa-mir-370, hsa-mir-371a, hsa-mir-372, hsa-mir-373, hsa-mir-374a,
hsa-mir-374b, hsa-mir-375, hsa-mir-376a-1, hsa-mir-376a-2, hsa-mir-376b, hsa-mir-376c, hsa-mir-377, hsa-mir-378a, hsa-mir-378b, hsa-mir-378c, hsa-mir-378d-1, hsa-mir-378d-2, hsa-mir-378e, hsa-mir-378f, hsa-mir-378g, hsa-mir-378h, hsa-mir-378i, hsa-mir-379, hsa-mir-381, hsa-mir-382, hsa-mir-383, hsa-mir-384, hsa-mir-3940, hsa-mir-409, hsa-mir-410,
hsa-mir-411, hsa-mir-423, hsa-mir-424, hsa-mir-425, hsa-mir-4257, hsa-mir-4306, hsa-mir-431, hsa-mir-432, hsa-mir-433, hsa-mir-449b, hsa-mir-449c, hsa-mir-450a-1, hsa-mir-450a-2, hsa-mir-450b, hsa-mir-451a, hsa-mir-451b, hsa-mir-452, hsa-mir-454, hsa-mir-455, hsa-mir-483, hsa-mir-485, hsa-mir-486-1, hsa-mir-487a, hsa-mir-487b, hsa-mir-488,
hsa-mir-489, hsa-mir-490, hsa-mir-491, hsa-mir-493, hsa-mir-494, hsa-mir-495, hsa-mir-497, hsa-mir-499a, hsa-mir-499b, hsa-mir-500a, hsa-mir-500b, hsa-mir-501, hsa-mir-502, hsa-mir-503, hsa-mir-504, hsa-mir-505, hsa-mir-506, hsa-mir-508, hsa-mir-509-1, hsa-mir-509-2, hsa-mir-509-3, hsa-mir-510, hsa-mir-511, hsa-mir-512-1, hsa-mir-512-2,
hsa-mir-513a-1, hsa-mir-513a-2, hsa-mir-513b, hsa-mir-513c, hsa-mir-514a-1, hsa-mir-514a-2, hsa-mir-514a-3, hsa-mir-515-1, hsa-mir-515-2, hsa-mir-516a-1, hsa-mir-516a-2, hsa-mir-516b-1, hsa-mir-516b-2, hsa-mir-517a, hsa-mir-517c, hsa-mir-518a-1, hsa-mir-518a-2, hsa-mir-518c, hsa-mir-518e, hsa-mir-518f, hsa-mir-519a-1, hsa-mir-519a-2, hsa-mir-519b, hsa-mir-519c, hsa-mir-519d,
hsa-mir-519e, hsa-mir-520a, hsa-mir-520c, hsa-mir-520d, hsa-mir-520f, hsa-mir-520g, hsa-mir-521-1, hsa-mir-521-2, hsa-mir-522, hsa-mir-523, hsa-mir-524, hsa-mir-525, hsa-mir-526a-1, hsa-mir-526a-2, hsa-mir-526b, hsa-mir-527, hsa-mir-532, hsa-mir-539, hsa-mir-542, hsa-mir-544b, hsa-mir-545, hsa-mir-548a-1, hsa-mir-548a-2, hsa-mir-548a-3, hsa-mir-548b,
hsa-mir-548c, hsa-mir-548d-1, hsa-mir-548d-2, hsa-mir-550a-1, hsa-mir-550a-2, hsa-mir-550a-3, hsa-mir-550b-1, hsa-mir-550b-2, hsa-mir-551a, hsa-mir-552, hsa-mir-561, hsa-mir-567, hsa-mir-569, hsa-mir-570, hsa-mir-574, hsa-mir-582, hsa-mir-584, hsa-mir-589, hsa-mir-590, hsa-mir-593, hsa-mir-598, hsa-mir-605, hsa-mir-615, hsa-mir-616, hsa-mir-619,
hsa-mir-624, hsa-mir-625, hsa-mir-627, hsa-mir-628, hsa-mir-629, hsa-mir-642a, hsa-mir-642b, hsa-mir-652, hsa-mir-654, hsa-mir-655, hsa-mir-659, hsa-mir-660, hsa-mir-663a, hsa-mir-663b, hsa-mir-664a, hsa-mir-668, hsa-mir-671, hsa-mir-675, hsa-mir-7-1, hsa-mir-7-2, hsa-mir-7-3, hsa-mir-708, hsa-mir-711, hsa-mir-718, hsa-mir-744,
hsa-mir-758, hsa-mir-766, hsa-mir-767, hsa-mir-769, hsa-mir-873, hsa-mir-874, hsa-mir-885, hsa-mir-9-1, hsa-mir-9-2, hsa-mir-9-3, hsa-mir-92a-1, hsa-mir-92a-2, hsa-mir-92b, hsa-mir-93, hsa-mir-941-1, hsa-mir-941-3, hsa-mir-941-4, hsa-mir-942, hsa-mir-95, hsa-mir-96, hsa-mir-98, hsa-mir-99a, hsa-mir-99b
